Transcription factor: THAP6 (THAP domain containing 6)
Species: Homo sapiens
Database: ChEA3 tissue library, liver
Content: genes co-expressed with the factor in samples of this tissue

Co-expressed genes (300):
SCRN3 ZNF429 RP11-455G16.1 ZNF26 ABHD18 ZNF527 ZDHHC15 EIF4E DELEC1 NHLRC2 ZNF506 CCDC90B PIAS2 GDAP2 RABL3 ZNF268 ZNF100 USP33 CYB5R4 LYRM7 SAG MBD5 GRAMD4P3 EXPH5 KLHL8
GALR1 RP11-111M22.2 ZNF546 HNRNPA1P54 HDIP1 TBCK NMD3 ZNF652 HELB PHC3 DNAJC24 CLN5 INTS6 GPALPP1 SHPRH FBXL4 LCLAT1 GDPGP1 PCBD2 ZNF441 CNOT4 XKR4 MRPL42 USF3 ZC3H8
POU5F2 FBXO48 ATXN3 TMEM182 ST7L CCDC122 LRRTM4 CDKAL1 RP11-526A4.1 STK3 CARF MTRFR KCNMB1 ZNF791 TET2 ZSCAN30 EPPIN NAPG LIN7C ADAMTSL3 ZNF397 RBM41 VRK3 CREBRF KIN
CCDC125 TMEM106B ZNF333 ZBTB8B FAM227B HTN3 METTL14 ZC3H11D FAM228B RP11-386I23.1 AFG1L CHD9 AK9 NPFFR1 AMN1 CNR2 CDH7 SMC5 BROX ZNF440 NPAP1 TYW5 UBE2W RUFY2 ZNF253
ANKAR OLA1P3 PTCD2 SYCP1 PCDHB1 ETFBKMT HTN1 SPINK9 SCRG1 SLC30A7 SENP5 SLC26A4 STAG2 DAAM1 RP11-354K4.1 INTU ZNF562 ALG11 TNIP3 ZNF70 MTO1 CEP20 KRABD5 AL023806.1 MYO3B
FRK CYP20A1 XRN1 IL5RA OR7D2 ZNF708 RP11-154D6.2 MIMS1 ETNK1 CD47 USP8 RCHY1 KIAA1328 ZBTB25 CAPS2 DPH6 MIER1 CCR4 ZNF483 MEIOC TNRC6B TTC39B CEP57L1 GIN1 ZNF426
AC008072.1 BET1 DPP6 IFT88 RAB2B PARD6B DCLRE1C FSIP2 ZNF566 SENP7 SLC10A5 SERAC1 CEP43 CCDC144A TRIM13 ZBTB20 MARVELD2 RC3H1 RP11-113I24.1 ZNF254 RP11-1113L8.6 PUS10 ZNF284 KPNA5 PXYLP1
NOPCHAP1 TBC1D32 CRB1 KCNJ3 CEBPZOS SAR1B TMEM170A NAALADL2 PPIAL4G ZNG1E FBXL17 GRM7 YAF2 TRNT1 ATG12 DLEU1 RO60 CD3G AGO3 MFSD8 SPATA17 SLITRK2 RP11-307A17.2 CACNA1D TDRD12
C9orf78 SRFBP1 SLC14A2 GYG2P1 RBFOX3 ZNF347 AC000367.1 LLNLF-187D8.1 CPNE8 PLA2G12A BRWD1 KIAA1210 KIR3DX1 TCEANC2 RPS2P45 ING3 MAB21L3 SLC60A2P1 UBTFL11 LDHAL6CP STAU2 KAT7 PIGX CACNA1A NDUFA5
ZNF471 XPNPEP3 SUCLG2P4 CCDC30 TMEM192 RP11-169L17.3 SHOX MMACHC CSNK1G3 RP5-928E24.4 RP11-749H20.3 RAB33B BTF3L4P1 ALG14 ASTN2 ZNF66 ZNF829 PAN3 THUMPD1 AICDA C4orf33 CFAP69 ZNG1C SLC25A40 ERI2
LYPD4 TMEM236 TAF9B KATNBL1 POFUT3 KB-1980E6.2 GADL1 BBIP1 INIP LSM6 POLK BAZ2B UNC80 SULT1B1 RSRC1 ORC4 IQCF3 CCDC144BP GABBR2 RNF138 BTBD9 AKR1B15 SHISA9 ZMYM5 AP1AR
TMEM184C EYS RNASEH2B SENP2 SLC35A3 NANOG EPM2A MORF4L1P1 DR1 CNTLN FBXO3 CCNDBP1 TMBIM4 ETFRF1 BCDIN3D PEX13 SRBD1 STXBP3 CEP83 RP11-74M13.4 TM2D1 PTCHD1 BAG4 TMEM68 AC008565.1
